Krukenberg carcinoma
Danio rerio, Alliance of Genome Resources disease annotations

An ovary epithelial cancer that is a metastatic signet-ring cell carcinoma, which spreads to the ovary from gastric tissue.

Identifier: DOID:9597
Synonyms: Krukenberg's tumor; Krukenberg neoplasm; Krukenbergs tumor; Krukenberg tumor
Parent terms: is a ovary epithelial cancer; is a signet ring cell adenocarcinoma
Evidence codes: IEA electronic annotation

Associated genes (2):
- cd44a (CD44 molecule (IN blood group) a): marker via orthology, IEA based on CD44 (Hsa)
- cd44b (CD44 molecule (IN blood group) b): marker via orthology, IEA based on CD44 (Hsa)
